Relations of Homo sapiens C15orf39 in curated interaction databases, through Pathway Commons

C15orf39 interacts with ACE2 (BioGRID) [PMID 37499664]; AFG3L2 (BioGRID) [PMID 33961781]; ALG13 (BioGRID) [PMID 29395067]; AOPEP (BioGRID) [PMID 33961781]; APP (BioGRID) [PMID 21832049]; BAG2 (BioGRID) [PMID 33961781]; CAPZB (BioGRID) [PMID 35271311]; CARD8 (IntAct/BioGRID) [PMID 26186194, 28514442, 33961781]; CCNJL (IntAct/BioGRID) [PMID 26186194, 28514442, 33961781]; CDC16 (IntAct/BioGRID) [PMID 28514442, 33961781]; CDH19 (BioGRID) [PMID 28514442, 33961781]; CRYAA (BioGRID) [PMID 33961781]; CTBP1 (IntAct/BioGRID) [PMID 26186194, 28514442, 33961781, 35016035]; CTBP2 (BioGRID) [PMID 21988832]; CUL3 (BioGRID) [PMID 35563538]; DTX2 (BioGRID) [PMID 35198878]; DYNC1I1 (IntAct/BioGRID) [PMID 28514442]; EEF1AKMT2 (BioGRID) [PMID 33961781]; EGLN3 (BioGRID) [PMID 26972000]; EIF4ENIF1 (IntAct/BioGRID) [PMID 27173435]; ERG (IntAct/BioGRID) [PMID 35140242]; EWSR1 (BioGRID) [PMID 24999758]; FEV (IntAct/BioGRID) [PMID 35140242]; FHIP1B (IntAct) [PMID 34882091]; GBA1LP (BioGRID) [PMID 33961781].
C15orf39 interacts with GUSBP5 (BioGRID) [PMID 33961781]; HDAC1 (BioGRID) [PMID 34709266]; HELZ (IntAct/BioGRID) [PMID 27173435]; HSP90B1 (IntAct/BioGRID) [PMID 26496610]; HSPA1A (BioGRID) [PMID 33961781]; HSPA1B (BioGRID) [PMID 33961781]; HSPA7 (BioGRID) [PMID 33961781]; IGH (BioGRID) [PMID 33961781]; IL17RA (IntAct/BioGRID) [PMID 28514442]; KDM1A (BioGRID) [PMID 34709266]; KLHL10 (IntAct/BioGRID) [PMID 28514442, 33961781]; LCN6 (BioGRID) [PMID 33961781]; MAD2L1 (BioGRID) [PMID 33961781]; MAD2L1BP (BioGRID) [PMID 33961781]; MARF1 (IntAct/BioGRID) [PMID 27173435]; NCAPH2 (IntAct/BioGRID) [PMID 28514442, 33961781]; OLFM2 (IntAct/BioGRID) [PMID 28514442, 33961781]; P4HA2 (IntAct/BioGRID) [PMID 28514442]; PAN2 (IntAct/BioGRID) [PMID 27173435]; PAX9 (IntAct/BioGRID) [PMID 35140242]; PHF21A (BioGRID) [PMID 34709266]; PPP4R1L (BioGRID) [PMID 33961781]; PRKN (BioGRID) [PMID 35256949]; PRMT2 (IntAct/BioGRID) [PMID 26186194, 28514442, 33961781]; RAD51B (BioGRID) [PMID 33961781].
C15orf39 interacts with RCOR1 (BioGRID) [PMID 34709266]; RFPL4B (IntAct/BioGRID) [PMID 26186194, 28514442, 33961781]; RPLP1 (IntAct/HPRD) [PMID 16169070]; S100A2 (BioGRID) [PMID 33961781]; SCPEP1 (BioGRID) [PMID 33961781]; SOWAHA (IntAct/BioGRID) [PMID 27173435]; SOX6 (IntAct/BioGRID) [PMID 35140242]; SOX7 (IntAct) [PMID 35016035]; SP7 (IntAct/BioGRID) [PMID 35140242]; SPATA1 (IntAct/BioGRID) [PMID 28514442]; SRPK1 (IntAct) [PMID 23602568]; TIPARP (BioGRID) [PMID 35439318]; TLE3 (BioGRID) [PMID 37689310]; TLX3 (IntAct/BioGRID) [PMID 35140242]; TOP3B (BioGRID) [PMID 35748872]; UMODL1 (BioGRID) [PMID 33961781]; VIRMA (BioGRID) [PMID 29507755]; XPO1 (BioGRID) [PMID 26673895]; ZNG1B (BioGRID) [PMID 33961781].